# absent parathyroid glands

Organism: Mus musculus
Source: Mouse Genome Informatics, Mammalian Phenotype annotations of single-gene genotypes

missing the two small, paired endocrine glands, usually found embedded in the connective tissue capsule on the posterior surface of the thyroid gland, which secrete parathyroid hormone (PTH)

Genes whose perturbation gives this phenotype (10):
- Vegfa (vascular endothelial growth factor A): Vegfa<tm1Pec>/Vegfa<tm1Pec> PMID:12539040
- Gcm2 (glial cells missing homolog 2): Gcm2<tm1Kry>/Gcm2<tm1Kry> PMID:10910362; Gcm2<tm1Kry>/Gcm2<tm1Kry> PMID:17382312
- Hoxa1 (homeobox A1): Hoxa1<tm3.1Mrc>/Hoxa1<tm3.1Mrc> PMID:21940751
- Aldh1a2 (aldehyde dehydrogenase family 1, subfamily A2): Aldh1a2<tm1Dll>/Aldh1a2<tm1Ipc> PMID:12563036
- Hoxa3 (homeobox A3): Hoxa3<tm1Mrc>/Hoxa3<tm1Mrc> PMID:1673020; Hoxa3<tm1Mrc>/Hoxa3<tm2Nrm> PMID:20498049; Hoxa3<tm2Nrm>/Hoxa3<tm2Nrm> PMID:20498049; 2 more
- Pax9 (paired box 9): Pax9<tm1Rbal>/Pax9<tm1Rbal> PMID:9732271
- Tbx1 (T-box 1): Tbx1<tm1Pa>/Tbx1<tm1Pa> PMID:11242110; Tbx1<tm1Bem>/Tbx1<tm1Bem> PMID:15190012
- Eya1 (EYA transcriptional coactivator and phosphatase 1): Eya1<tm1Rilm>/Eya1<tm1Rilm> PMID:10471511
- Chrd (chordin): Chrd<tm1Emdr>/Chrd<tm1Emdr> PMID:12810603
- Del(16Dgcr2-Hira)1Rak: Del(16Dgcr2-Hira)1Rak/+ PMID:11239417

Identifier: MP:0000680
Synonyms: absence of parathyroid glands; loss of parathyroid glands
Parent terms: is a abnormal parathyroid gland morphology
